Organism: Homo sapiens
Source: Enrichr library Orphanet Augmented 2021
Set type: genes associated with a disease
Resource: http://www.orphadata.org/

Genes (102):
ABCA2, AC138969, ACAP3, ADAMTS13, ANO8, ARHGAP33, BBS1, CABIN1, CIC, CICP14, CLCN6, COL11A2, CRAMP1, CREBBP, CROCC, CRTC1, CUL7, CUL9, DDX17, DMPK, DYNC1H1, EP400, FAM193A, FAM193B, GBF1,
GIGYF1, HECTD4, HERC2, HERC2P2, HTT, IFT140, INPP5E, INTS1, INTS3, KDM5C, KIFC2, KLC1, KMT2B, KMT2D, LENG8, LZTR1, MAN2C1, MAP3K12, MAPK8IP3, MAPKBP1, MED12, MEGF8, MPRIP, MZF1, NCOR2,
NEURL4, NISCH, NPIPA1, NUMA1, OBSCN, PACS2, PI4KA, PI4KAP2, PIP5K1C, PKD1, PKD1P1, PKD1P6, PLA2G6, PLCG1, PLXNA3, PNPLA7, POGZ, PRR12, PRRC2A, PRRC2B, PTPN23, QRICH2, RAI1, RERE, SBF1,
SEC16A, SEMA6C, SGSM2, SH2B1, SIN3B, SMARCC2, SMG6, SPPL2B, SPTAN1, SRCAP, SRRM2, STK36, SUGP2, SYNGAP1, SZT2, TAF1C, TAOK2, TMEM94, TNK2, TRRAP, TSC1, TSC2, TUBGCP6, UBR4, ULK1,
ZC3H7B, ZSWIM8

Gene set: Tuberous sclerosis complex ORPHA:805
